Organism: Drosophila melanogaster
Source: Alliance of Genome Resources disease annotations
Evidence codes: IEA electronic annotation

Associated genes (1):
- hh (hedgehog): implicated via orthology, IEA based on SHH (Hsa)

Disease: solitary median maxillary central incisor
A tooth disease characterized by single deciduous and parmanent maxillary central incisor that may be isolated or occur with a range of other systemic anomalies that has material basis in heterozygous mutation in SHH on chromosome 7q36.3.
Identifier: DOID:0111380
Synonyms: fused incisors; single central maxillary incisor; single median maxillary central incisor; single upper central incisor; SMMCI; SMMCI syndrome
Parent terms: is a autosomal dominant disease; is a anodontia
